Gene set: ventricular cardiac muscle cell membrane repolarization
Species: Homo sapiens
Database: Harmonizome dataset GO Biological Process Annotations 2025
Link: http://amigo.geneontology.org/amigo/term/GO:0099625
Set type: biological process
Association: gene-biological process associations from curated gene annotations
Measurement: association by literature curation

Genes (9):
DLG1 KCNJ8 KCNQ1 KCNE1 KCNJ5 KCND3 KCNJ3 KCNE2 KCNH2
